Organism: Homo sapiens
Source: Probes & Drugs

Targets (6):
- CSNK1D (casein kinase 1 delta): inhibitor; biochemical pActivity 6.11
- CSNK1E (casein kinase 1 epsilon): inhibitor; biochemical pActivity 5.81
- MAPK11 (mitogen-activated protein kinase 11): inhibitor; biochemical pActivity 5.81
- MAPK14 (mitogen-activated protein kinase 14): inhibitor; biochemical pActivity 7.34
- MAPK9 (mitogen-activated protein kinase 9): inhibitor; biochemical pActivity 5.72
- MAPKAPK2 (MAPK activated protein kinase 2): inhibitor; biochemical pActivity 7.58

Compound: SB-264866
